3-dehydrosphinganine reductase activity
Candida tropicalis MYA-3404, Gene Ontology annotations

Catalysis of the reaction: NADP+ + sphinganine = 3-dehydrosphinganine + H+ + NADPH.

Identifier: GO:0047560
Parent terms: is a oxidoreductase activity, acting on the CH-OH group of donors, NAD or NADP as acceptor
Aspect: molecular function
Evidence codes: IEA electronic annotation

Genes annotated directly (1):
- KSR1 (3-dehydrosphinganine reductase): enables, IEA
